signal recognition particle binding
Canis lupus familiaris, Gene Ontology annotations

Binding to a signal recognition particle.

Identifier: GO:0005047
Parent terms: is a ribonucleoprotein complex binding
Aspect: molecular function
Evidence codes: IBA biological aspect of ancestor; IEA electronic annotation

Genes annotated directly (4):
- DERL3 (derlin 3): enables, IBA; IEA
- SRP68 (signal recognition particle 68): enables, IEA; IBA
- SRP72 (signal recognition particle 72): enables, IEA
- SRPRA (SRP receptor subunit alpha): enables, IEA; IBA
